SP8 (Sp8 transcription factor)
Homo sapiens, ChEA3 tissue library, lymphatic

Content: genes co-expressed with the factor in samples of this tissue

Co-expressed genes (300):
FOXB2, SKOR2, CEACAMP6, CEACAMP8, ZFHX3, NUTF2P3, STUM, ZIC5, RP11-43P8.2, RP11-9G10.1, RP11-21G15.1, RP11-554D15.2, RP11-477L16.2, VWF, CEACAMP7, FBXO39, SNRPBP1, KCNIP1, MEGF6, RP11-731D1.3, RP6-191P20.3, RPL17P17, RPL12P24, RP11-861L17.2, MOV10L1,
AC104650.1, TIE1, RP11-731D1.1, RP5-1166A24.1, FEZF2, MMRN1, RAB43P1, CRISP2, SPHK1, GXYLT1P3, RFPL4A, RP11-95P9.1, GNAT3, DDI1, ABCA4, UBE2CP3, FLT4, TXNDC5, ACVRL1, AFAP1L1, NOVA2, RP11-592H6.3, RELN, RP3-525L6.2, WIPI1,
EPHB4, RP11-280O24.3, LAMB2, UNGP3, RP11-21M7.2, RP11-341A11.3, NDUFB4P2, PALD1, TRPC6, HSD3BP5, MYH10, NDRG4, MYLK2, PIEZO2, RBM17P2, RP11-178C3.8, BACE2, CEACAMP9, GNA14, KBTBD11, RP11-72K17.1, RP11-299L17.1, QRICH2, PPP1R1AP1, CH17-8C20.4,
LYVE1, CTD-2372A4.1, PTPRE, RPL35AP22, GSG1L, THBS1, MSMP, GJD3, CTB-159G17.4, BMS1P13, RP11-758I14.2, PTGFRN, CYP2AC1P, CTNNB1, GSTM3P2, PLSCR4, RP1-106C24.1, AC005086.3, GNS, RP11-390P2.2, PPFIBP1, RP11-45M22.4, ANKRD30BL, RP11-713H12.2, RP11-345I18.1,
FSCN1, RP11-560O20.1, ALDH1A1, FZD9, PHB1P2, CLDN5, GRPEL2, TMEM132A, PHACTR2, KALRN, LAMA4, AL137164.1, SLC5A4, GALNT18, AC013286.1, PKHD1L1, BX842568.4, CYP26C1, EFNA5, FAM174B, THEM6, CHST7, SNRPGP12, SH3TC2, OSTCP8,
RP11-1029M24.4, AC109631.1, TFF3, RP11-544M22.13, EFEMP1, RP11-356I18.1, RP1-85D24.1, PPEF2, AC006499.2, RP11-60E8.4, EIF1AD, P4HA3, TLL1, F2RL1, PSG10P, NOX4, PDE2A, TMEFF1, HEY1, TFPI, CEACAMP4, DOCK9, FZD4, ITGB3, RNF133,
PFKL, RNF152, C12orf71, KLHL4, PCDHGB4, TGFBRAP1, TNFRSF11A, NUTF2P5, CYP51A1P3, KRT18P12, USP13, ATP5PDP3, STON2, YY1P1, CTC-470E21.1, NALCN, ANGPT2, TAL1, TMEM204, NTN4, RP11-321E8.8, RP11-87N3.6, KIF26A, AC008264.4, APELA,
CTD-2375G15.1, TBC1D8, MRGPRX4, RP11-927P21.4, SPTBN1, PARD6G, RP11-146D12.6, RP11-327I22.3, ANO2, USP22, ARRB1, RP11-386M24.5, RP11-465I4.3, RP11-403D15.1, RPS14P8, SDHCP1, GNG11, CHCHD2P11, RP4-630J13.1, PGM2L1, RP11-108M11.3, SERAC1, GCNT2P1, ZNF521, RPL7L1P12,
ILF2P1, OR3D1P, PIM3, CCDC71L, AC018696.1, RP11-487E1.2, ZNF792, PSG7, CTNNA1, ABCG1, RP11-86K22.1, KLHL3, RBM17P3, SULT1C4, LAMC1, THSD7A, RPS6KA2, SHE, COL4A1, MID2, RP11-45H22.2, JUP, TMOD2, TIPE3, NXN,
PROX1, RPP25, RPL34P21, ELOBP4, HSD3B2, MEX3D, ATP9A, GJA1, RP11-235P11.1, RP11-126O22.11, ARHGAP29, CTDSPL, SPTAN1, SEC23A, GIMAP8, HERC2P3, BMP6, PXDN, PPM1F, RP11-340C20.3, GJC2, BOLA2P3, IL6ST, KANK3, PSG11,
RP11-428O23.1, SLC1A6, CEACAM16, TEK, CNTNAP3B, FLNB, PGAP4, CNTNAP3, PRSS48, CPT1A, TSPAN12, ZNF697, RP11-179D22.1, RP11-290L7.3, MRC1, GCOM1, FABP9, RGS3, EML2, BLZF2P, FLRT2, CBLIF, RP11-426K3.1, FAM106DP, ARVCF,
HCG4P5, ZSWIM1, PDE8A, TBC1D16, CTD-2146O16.1, RPL7L1P4, AC003080.4, SLC45A4, IGKV1OR-2, GAPDHP33, COL4A2, ABHD17B, ZNRF2P1, RBMXL3, PAFAH1B2, RP11-142C4.5, TCF4, CTD-2183H9.7, RP1-66H9.1, RP11-342L8.2, SEMA3A, MFAP3, YES1, ATP6V1A, ENO1P4
